GO term: ubiquinone binding
Species: Dictyostelium discoideum
Database: Gene Ontology annotations
Description: Binding to ubiquinone, a quinone derivative with a tail of isoprene units.
Identifier: GO:0048039
Synonyms: coenzyme Q binding
Parent terms: is a quinone binding
Aspect: molecular function
Evidence codes: IBA biological aspect of ancestor; IEA electronic annotation; ISS sequence or structural similarity

Genes annotated directly (5):
- coq10-1 (hypothetical protein): enables, IEA; ISS
- coq10-2 (hypothetical protein): enables, IEA; ISS
- nad4: enables, IBA
- sdhB (complex II, iron-sulfur protein subunit): enables, ISS
- sdhD (complex II, cytochrome b small subunit): enables, IBA
